Drug targets in DrugBank (Homo sapiens), drug, status and target genes

Caffeine (approved): PRKDC, PIK3CA, PDE4B, PIK3CB, NT5E, PIK3CD, ATM, ADORA2A, ADORA2B, PDE4D, PDE4A, RYR1, ITPR1, ADORA3, ADORA1
Nedisertib (status not stated): PRKDC
PIK-75 (status not stated): PRKDC, PIK3CB, PIK3CG
PP-121 (experimental): PRKDC, KDR, PIK3CB, PIK3CG, SRC, ABL1, MTOR, PDGFRA, HCK, EGFR
SF1126 (status not stated): PRKDC, PIK3R1, MTOR, PIK3R3, PIK3R2
alpha-Naphthoflavone (experimental): PRKDC, CYP19A1, CYP1A2
Lonapegsomatropin (approved): PRLR, GHR
Somatotropin (approved): PRLR, GHR
Pemrametostat (status not stated): PRMT5
Cupric Chloride (approved): PROC, CSTB
Protein S human (approved): PROC, F5, F10
Sodium tetradecyl sulfate (approved): PROC, PROS1
Drotrecogin alfa (approved, withdrawn): PROCR, F2, PF4, F8, THBD, SERPINB6, PROS1, F5, SERPINA5, SERPINE1
Phosphatidylethanolamine (experimental): PROCR, PTEN
Tetradecyl hydrogen sulfate (ester) (approved): PROCR
(1R,2S)-2-Phenylcyclopropanaminium (experimental): PRSS1
(2S,3R)-2-[[4-(Tert-butylcarbamoyl)piperazine-1-carbonyl]amino]-6-(diaminomethylideneamino)-3-formylhexanoic acid (experimental): PRSS1
+/-METHYL 4-(AMINOIMINOMETHYL)-BETA-[3- INH (AMINOIMINO)PHENYL]BENZENE PENTANOATE (experimental): PRSS1
1,4:3,6-Dianhydro-2-O-(3-carbamimidoylphenyl)-5-O-(4-carbamimidoylphenyl)-D-glucitol (experimental): PRSS1
1-(2-Amidinophenyl)-3-(Phenoxyphenyl)Urea (experimental): PRSS1
1-(4-Amidinophenyl)-3-(4-Chlorophenyl)Urea (experimental): PRSS1
1-{[1-(2-AMINO-3-PHENYL-PROPIONYL)-PYRROLIDINE-2-CARBONYL]-AMINO}-2-(3-CYANO-PHENYL)-ETHANEBORONIC ACID (experimental): PRSS1
2,5-O,O-BIS-{4',4''-AMIDINOPHENYL}-1,4:3,6-DIANHYDRO-D-SORBITOL (experimental): PRSS1
2,5-bis-O-{3-[amino(imino)methyl]phenyl}-1,4:3,6-dianhydro-D-glucitol (experimental): PRSS1
2-(2-METHYLPHENYL)-1H-INDOLE-5-CARBOXIMIDAMIDE (experimental): PRSS1
2-(2-METHYLPHENYL)-1H-INDOLE-6-CARBOXIMIDAMIDE (experimental): PRSS1
2-(3-METHYLPHENYL)-1H-INDOLE-5-CARBOXIMIDAMIDE (experimental): PRSS1
2-O-(4'-AMIDINOPHENYL)-5-O-(3''-AMIDINOPHENYL)-1,4:3,6-DIANHYDRO-D-SORBITOL (experimental): PRSS1
2H-Benzimidazol-2-amine (experimental): PRSS1
3,5-Diiodotyrosine (experimental): PRSS1, PKIA, PRKACA, IYD
3-{5-[AMINO(IMINIO)METHYL]-1H-INDOL-2-YL}-5-METHOXY-1,1'-BIPHENYL-2-OLATE (experimental): PRSS1
4-(METHYLSULFONYL)BENZENECARBOXIMIDAMIDE (experimental): PRSS1
4-Fluorobenzylamine (experimental): PRSS1
4-PIPERIDIN-4-YLBUTANAL (experimental): PRSS1, TPSB2
4-Phenylbutylamine (experimental): PRSS1
4-{[1-Methyl-5-(2-Methyl-Benzoimidazol-1-Ylmethyl)-1h-Benzoimidazol-2-Ylmethyl]-Amino}-Benzamidine (experimental): PRSS1
5-Amidino-Benzimidazole (experimental): PRSS1
5-amino-2,4,6-tribromobenzene-1,3-dicarboxylic acid (experimental): PRSS1
Aeruginosin 98-B (experimental): PRSS1
Aminomethylcyclohexane (experimental): PRSS1
